Organism: Rattus norvegicus
Source: Gene Ontology annotations
Aspect: biological process
Evidence codes: IBA biological aspect of ancestor; IEA electronic annotation; ISO sequence orthology

Genes annotated directly (4):
- Agxt (alanine--glyoxylate aminotransferase): involved in, ISO
- Gpt2 (glutamic--pyruvic transaminase 2): involved in, ISO
- Agxt2 (alanine-glyoxylate aminotransferase 2): involved in, IBA; IEA; ISO
- Gpt (glutamic--pyruvic transaminase): involved in, IEA; ISO

GO term: L-alanine catabolic process
The chemical reactions and pathways resulting in the breakdown of L-alanine.
Identifier: GO:0042853
Synonyms: L-alanine breakdown; L-alanine catabolism; L-alanine degradation
Parent terms: is a amino acid catabolic process; is a proteinogenic amino acid catabolic process
